Organism: Mus musculus
Source: miEAA, NPInter mature

microRNAs (23):
mmu-miR-130a-3p, mmu-miR-130b-3p, mmu-miR-130c, mmu-miR-148a-3p, mmu-miR-148b-3p, mmu-miR-152-3p, mmu-miR-188-3p, mmu-miR-1892, mmu-miR-190a-5p, mmu-miR-190b-5p, mmu-miR-19a-3p, mmu-miR-19b-3p, mmu-miR-201-5p, mmu-miR-301a-3p, mmu-miR-301b-3p, mmu-miR-302c-3p, mmu-miR-450a-2-3p, mmu-miR-491-5p, mmu-miR-539-3p, mmu-miR-6341, mmu-miR-6389, mmu-miR-721, mmu-miR-92a-2-5p

microRNA set: Tnrc6a
